GO term: SMAD protein complex
Species: Mus musculus
Database: Gene Ontology annotations
Description: A protein complex that consists of only SMAD proteins; may be homomeric or heteromeric. Heteromeric complexes act as transcription factors while homomeric complexes exist but are transcriptionally inactive. Hetero- versus homotrimerization is largely enthalpy driven.
Identifier: GO:0071141
Synonyms: SMAD complex
Parent terms: is a protein-containing complex
Child terms with annotated genes: homomeric SMAD protein complex (3); heteromeric SMAD protein complex (8)
Aspect: cellular component
Evidence codes: IEA electronic annotation; ISO sequence orthology; ISS sequence or structural similarity

Genes annotated directly (5):
- Smad3 (SMAD family member 3): part of, ISS; IEA; ISO
- Snw1 (SNW domain containing 1): part of, ISO
- Smad2 (SMAD family member 2): part of, IEA; ISO
- Smad4 (SMAD family member 4): part of, IEA; ISO
- Hmga2 (high mobility group AT-hook 2): part of, ISS; ISO

Further genes annotated to more specific terms (5):
- Smad7 (SMAD family member 7)
- Smad1 (SMAD family member 1)
- Smad5 (SMAD family member 5)
- Smad6 (SMAD family member 6)
- Smad9 (SMAD family member 9)
